Organism: Arabidopsis thaliana
Source: Plant Cistrome DAP-seq (O'Malley et al. 2016)
Assay: DAP-seq on native, methylated leaf genomic DNA
Peaks: 7156
Target rule: peak summit from 1,000 bp upstream to 200 bp downstream of the gene start

Genes with a peak near their start (2307):
AT5G42570, AT4G11700, AOX1C, PGSIP3, UBC29, AT1G75260, HT1, ABCA8, CRT1b, MPK16, AT5G49280, PUP1, VAG2, AT1G33670, AT3G52350, BAC2, VIM5, 3BETAHSD/D1, MP, AT1G27700, AT3G11760, AT5G18420, XTH19, KIS, AT3G53550,
AT1G18470, AT1G51890, AT3G46920, AT1G13850, AT1G43610, AT4G37820, AT1G06135, AT1G74360, AT1G22660, AT2G20784, AT3G51270, AT3G49970, AT3G51320, AT4G37409, AT5G27310, AT4G08740, AT1G60240, AT5G55893, AT1G02710, AT2G43240, AT4G01810, HB16, AT1G01180, AAE15, AT3G12850,
NAC010, NAC070, AT3G05130, scpl28, ROPGEF10, ATK3, AT3G19235, arpc2b, AT1G26390, AT5G27920, U49.1, AT4G18230, AT4G08280, AT5G17980, OPT3, AT4G20095, AT5G67410, ZAT11, YUC8, SCPL7, CLPB3, GSTF12, UGT73C6, MYB49, AT4G03290,
PPR336, AT5G17650, RGP3, AT4G16230, BI1, AT3G30705, AT5G42850, AT5G05050, MAMI, AT4G38100, AT1G14250, AT5G35631, AFO, RUG3, AT5G46490, AT3G06780, FDM3, AT2G36355, AT1G29025, TIM10, WAK5, AT3G11350, AT4G38640, CDSP32, AT4G37080,
MTP11, AT2G35430, AT5G20600, scpl29, AT2G31410, AT3G62840, RLM3, AT1G78720, AT4G30040, AT2G42300, AT5G65920, AT3G56360, YKT61, AT4G16095, ATSRL1, TBL19, HIR2, AT5G60060, AT2G32070, AT5G57410, MPK20, PIMT1, CML42, RALFL5, MIR398c,
AT1G75210, GSTU7, NDL3, AT4G04972, AT1G28870, AT3G46930, AT1G33290, AT2G22650, AT4G23900, CYP705A33, AT1G28690, AT1G80745, AT1G66930, AT2G24370, AT1G79030, AT2G29870, DRT112, AT5G46105, FBD1, CLE16, AT1G55040, AT4G04925, AT2G06908, AT3G13010, AT1G77730,
AT4G34330, AT2G21550, MIF3, CYP704A1, AT3G43950, AT1G04501, AT1G27990, CYCP4;3, U6-29, AT3G62270, AT1G06645, SS4, CIP4, AT4G02760, GRXC1, AT1G25472, CAX6, AT1G58037, GXM3, AT3G60328, AT1G25260, AT5G19390, AT1G51650, AT3G58400, AT2G48080,
DRP4C, AT3G21120, ENDO5, BCAT7, AT4G22265, AT2G34580, Phox3, AT1G08400, AT3G09540, AT5G14700, MIR319a, SAUR26, AT4G40085, CER7, AT2G43930, AT1G56085, AT1G01630, AT1G27480, UGE2, AT4G17210, AT1G48220, ERCC1, AT1G79910, AT1G11510, AT1G67855,
AT3G04250, AT2G16730, AT3G49320, AT5G10660, NdhT, AT2G12461, AT1G64300, AT2G41473, IAA29, AT5G54930, SWEET12, AT3G19230, AT5G42203, AT1G72580, SCAMP4, SLK2, AT2G05430, AT1G34050, AT5G19670, AT5G23390, AT2G42180, AT1G47885, CYP83B1, AT3G18950, AT3G03510,
AT4G19006, AT1G71280, ST2A, AT1G77890, AT2G41770, AT4G32785, ECA4, AT5G44375, BHLH32, AT1G50070, AT1G76892, AT3G22440, AT5G55980, AT5G65320, AT3G63360, AT3G05858, U1A, AGC2-1, AT3G52285, CPK16, AT1G53550, AT1G13640, TES, RAB28, AT3G58450,
CKS, MIR172d, CLE22, sks18, AT1G20240, AT5G55460, AT1G15850, AT4G23590, AT5G09290, AT5G24880, AT2G17845, AT3G52260, AT5G35050, DCP1, IRT3, LPLAT2, OZF2, AT2G40095, AT4G11580, AT5G28320, AT3G47170, PDE247, AT3G43430, RUXF, AT4G16930,
AT3G25550, AT4G36680, AT1G62130, AT1G65120, AT5G58300, UMAMIT36, AT4G39300, SYP112, HSBP, AGP6, AOX2, AT5G13350, WRKY49, AT2G02890, AT5G60650, BAM3, AT1G52450, MAP65-9, AT3G10460, ABCI16, SYTB, AT3G53040, AT1G49032, AT2G30220, AT3G22723,
AT1G75280, GAE3, OBP4, AT2G03750, AT4G09970, AT2G30942, AT5G57760, AT5G48510, AT1G57770, AT4G15150, AT1G61440, PPa3, EXPA10, AT2G05320, HMA2, ARI10, HCF173, AT3G13800, MYB97, ABCA7, AT2G34540, AT1G26410, AT2G43960, AT5G04386, AT2G05360,
AT5G41774, AT3G23270, AGD8, OFP17, AT3G24450, AT5G10690, RABA1g, THFS, AT5G57730, AT3G08530, RR18, AT2G33796, AT1G52680, AT1G22480, XLG1, MIR827, AGL50, AT1G12000, AT5G25430, EXPA14, ACR8, AT1G22080, AT1G63535, AT1G06090, AT2G23060,
AT1G53705, AT5G10770, AT3G24250, AT5G56400, AT5G61890, AT5G14011, AT4G36790, AT5G60310, AT5G48210, AT1G63190, RFC1, NAT7, AT1G72180, AT2G33855, AT1G50970, AT5G40690, AT1G16770, AT4G20200, AT5G40470, AT1G80290, HAI1, ABCA2, AT3G10590, TRZ1, PUM21,
AT2G40400, SP1L5, IDH-IV, AT4G04980, AT4G21250, AGL51, AT1G23040, AT3G52900, RNS3, AT3G52630, AT5G09560, AT4G34215, HAC12, AT3G49051, AT5G24080, AT3G20710, AT2G15730, PGSIP1, SUT2, SAMBA, LHT7, AT1G34070, AT2G32520, AT3G04820, AT2G18465,
AT5G64030, FLA12, FIP2, AT3G58440, AT5G64460, ARPC3, AT2G20720, AT4G38052, TGA7, AT2G20805, AT5G44550, AT1G23560, AT1G13200, AT4G15820, IQD31, PSKR2, AT4G11690, AT5G48690, AT1G53660, AT5G36280, AT4G26310, AT1G32250, CYCD7;1, PERK11, UGT89B1,
AT5G58120, AT1G69790, AT5G03450, AT3G12730, AT2G27060, AT2G32820, AT5G65180, AT5G06220, CYP71B34, SDP1-LIKE, AT5G65305, AT1G05615, AT1G28160, AT1G30760, AT4G03450, RDUF1, AT1G02670, ERH3, AT2G33090, AT3G20260, AT1G58230, AT2G45040, AT3G23360, KOB1, AT5G16810,
AT1G61880, AHG2, AT3G23760, AT1G19390, AT1G66660, ATPXG2, TMN6, AT5G55060, AT2G15740, AT5G53960, AT4G08360, AT3G57450, ZFP11, AT5G67540, AT1G21470, AT1G64020, AT5G02960, HEMA3, AT1G56400, AT2G37160, PP2-B10, AT5G53490, AT2G02410, APK2A, AT3G53810,
AT1G59630, THO1, ICK5, AT3G49055, ABCI9, AT3G21570, HA7, LIN2, CHX3, AT1G74620, AT1G56670, VFB2, AT5G65130, AT1G44120, AT3G22410, AGL103, AT1G50870, AT1G06923, AT2G34170, ACP1, AT5G35660, IQD18, AT3G06640, CAN, TY1,
AT2G29670, AT5G43520, CBL, AT1G13920, AT5G05880, AT3G48210, AT2G24390, AT5G61340, PCAP1, AT5G07600, HSL1, AT5G36080, AT1G73760, MEE69, AT5G42490, AT3G01313, AT3G30805, AT5G25102, AT3G04330, FUT10, ORP4B, HMGB3, AT1G73860, AT4G04090, YAK1,
UNE9, EPR1, LCR60, AT1G26800, GAD5, PRA1.A2, AT5G14510, AT2G20030, TOP1BETA, AT4G05270, AT1G67520, AT5G58412, AT4G11680, AT1G34060, IAA18, AT5G10590, ERD7, AT5G60335, TGG3, AT2G20362, RR17, CYP704B1, SEC15A, AT1G56045, AT1G32160,
AT5G11930, AT4G16410, AT1G34110, AT1G74450, AT2G29430, emb2731, HRD, CYP98A9, TCP24, AT5G51360, AT3G22104, AT5G02385, AT3G05990, AT5G02460, AT1G02550, MYB88, smB, AT5G42420, AT4G16720, NAC042, AT1G30680, NAC073, AT2G37800, AT5G44345, AT1G43666,
AT3G01085, AT1G04380, AT1G11970, AT1G11362, AT4G28430, AT2G18196, AT3G49890, CYP707A2, AT3G01030, AT1G10050, AT3G43431, AT1G20100, AT1G79570, AT5G24000, RALFL20, AT3G09980, AT3G52620, AT5G49320, AT1G16858, TDX, GlcNAc1pUT2, RING1, AT3G50674, AT1G49990, RPK2,
AT4G29450, NHL25, AT1G23530, AT1G19320, MCCB, AT5G40880, AT4G28290, AT1G02570, AT2G44760, HDG7, NAC023, ANNAT8, PDLP1, AT4G09300, AT3G45730, UBP18, AT1G05990, GTE3, AT2G35410, RD2, AIRP1, PERK4, AT5G24870, AT1G16225, AT5G07810,
AT3G45760, AT3G58210, CYP89A6, ENODL20, AT2G39865, AT1G30830, MSL6, PIF7, AT5G15750, AT3G20720, AT1G75070, AT1G74820, AT5G50230, AT4G25740, AT5G44940, AT5G63690, AT1G12320, AT2G31725, WDL1, AT1G50690, UGT85A4, BGAL9, IRX14-L, AT1G73950, AT4G38552,
AT4G02870, ADF5, AT5G09480, AT1G28650, AT4G38870, AT3G03610, AT1G55760, AT1G42120, KAC2, RPL, PLDALPHA3, AT2G21780, AT5G18090, AT2G28315, AT4G00560, TRM34, AT4G29250, AT2G24330, EMB1270, TBL14, RTFL10, AT5G47306, AT5G10210, AT1G69990, AT3G60075,
SCPL34, AT3G60090, SUC7, AT5G05910, AT1G01890, NAC041, AT4G28330, AT4G30030, AGL105, AT5G57820, TRXF2, AT2G39040, TRM14, RPS5, CYP96A1, CRK27, ABCB11, AT1G13470, AT5G38610, BLT, AT2G22940, AT4G16745, AT1G02540, AT4G08351, AT1G43010,
AT5G25470, AT3G16350, AT1G09176, GSTU14, AT1G66510, AT1G61470, AT5G14690, TTG2, AT4G03285, UBQ11, AT3G45740, AT3G58340, G3Pp3, AT2G42290, AT1G62690, AT3G56590, AT4G36420, AT2G29360, DYT1, AT2G32500, ILL5, AT2G04845, TPS02, AT5G11325, AT1G75860,
SDH1-2, AT2G33620, GDPD2, AT1G65342, AT1G11800, AT3G10320, AT3G11770, ARI9, AT2G20500, AT3G06880, AT5G44690, AT1G71370, AT1G63520, AT1G75870, AT1G09820, TPL, HSFA7A, AT4G37170, AT3G58410, AT5G24040, RPS2, AT5G54940, AT1G12211, AT4G05497, LSF1,
AT4G18490, DPD1, AT5G24010, AT3G05150, AT3G09320, AT1G21790, AT3G02750, AT1G31720, AT3G19508, AT4G04260, CHLM, HDH, AT3G57940, ARFA1D, AT5G16300, AT1G18960, AT2G21760, CYP706A7, MHK, WIH3, sks14, AT5G14550, AT1G54220, CYP702A3, AT4G21366,
AT3G53650, AT3G50835, SK13, AT3G52345, NFD4, ASE3, AT5G49060, AT2G27740, AGP21, ABCF4, AT5G52330, AT1G57550, AT5G06790, AT2G28570, BPS1, AT4G21260, LPAT3, MEB1, AT1G13485, AT1G14060, AT1G65570, AT4G33970, AT3G54780, AT5G37220, AT1G73320,
AT5G41110, AT2G18330, BLH11, MIR164a, AT4G25290, AT3G12775, ENODL9, UCP3, DSS1(V), CHX6A, GDU2, AT1G73750, AT1G34575, AT1G48400, GSTU2, RIC4, AT2G38790, AT2G42910, AT1G23460, AT1G48510, CML30, AT2G30505, AT3G49330, AT5G57887, AT1G75090,
CDKC;1, CTL2, RWA1, AARE, MIR834, AT1G14240, AT3G14360, UBQ9, DAZ2, EMB2271, CPK25, PAP18, AT4G28450, AT4G19370, AT2G25360, AT3G25597, AT4G26055, AT3G05460, XIP1, GLYI8, AT5G64220, AT1G22430, AT1G54230, SGR2, AT1G28890,
AT4G28460, AT4G38650, AT1G08910, NAC046, AT1G55210, AT1G35330, AT1G12855, CHX20, PMT2, AT1G65130, ROPGEF1, EXO70G2, AT4G31460, AT1G52820, AT3G15770, AT3G50990, AT4G24265, AT1G53820, AT5G23535, DRP4A, AtRZ-1b, PDX1.2, AT5G51180, AT1G59453, AT5G56530,
ABCG35, CDG1, IAA10, CYP71B23, ATBRXL2, AT5G25475, RTFL11, APTX, CESA9, AT5G48940, AT2G29780, AT5G24390, AT4G32930, CRK14, ENODL16, AT5G03090, AT3G03852, EC1.3, AT3G45965, AT1G65830, AT5G52990, AT1G11520, AT5G37420, AT2G15640, AT4G20250,
RLK, AT1G66430, AT2G18840, AT2G03110, AT3G48237, AT4G34560, SPP1, AT3G09950, AT5G12280, AT2G30550, PDLP7, AT5G59250, HIS1-3, AT3G51325, RLM1, AT1G23510, NDP1, AT3G03405, KLCR1, AT1G29100, CRY2, NRAMP6, AT4G29905, AT5G03452, AT1G27000,
TAF11b, AT1G16705, PMZ, AT4G31010, AT5G12236, GSTU22, CID6, PSD2, AT1G67238, AT1G07190, AT5G55150, CYP89A9, AT2G43700, AT1G32920, AT5G60070, GUS2, AT1G63510, AT3G57680, AT4G19460, AT1G15757, AT3G49744, PSB28, AT4G25780, AT1G60750, AT1G09650,
CUL3B, TBL33, PUR7, APG8A, AT5G25040, AT1G20110, AT3G23770, AT3G61300, AT2G39855, URH2, AT1G50120, AT2G38820, AT5G28190, SMO1-1, SmD3, AT2G18860, AT3G50910, AT5G55055, ALIS1, TIL, NPC4, XTH10, CXE18, RBOHB, MMZ1,
PUM22, AT2G44130, TCH2, PMT1, PSF2, AT5G22791, AT4G09120, AT4G10507, AT3G21790, MDAR1, RPT5B, ACLB-2, HOS3-1, AT1G72590, AT1G29720, TRFL4, AT1G08410, AT3G21338, CAT4, PI, G3Pp2, AT5G24879, AT1G77480, AT4G23330, AT3G12420,
LIL3:2, IAA20, AT3G19530, AT4G16050, scpl20, TBP1, AT3G18680, SHN1, RRP41, PUX3, AT4G39840, AT1G09310, GH9B16, WIH1, AT1G62981, CLE9, YSL2, ARI16, CSI1, AT5G01030, SUC6, WRKY75, LpxD1, AT4G08555, GNA1,
AT2G36500, AT4G09940, AT5G47440, AT5G37920, AT4G10010, AT3G47610, AT5G24510, AT3G63320, AT3G59170, AIP3, AT1G73770, AT5G18220, AT1G74870, JAC1, eIF6B, Tic20-IV, AT1G49350, AT1G68200, AT2G12900, AT1G26730, CRK16, AT2G38900, UXS3, LHY, AT3G18670,
AT4G31200, HCD1, ADF6, AT3G18120, AT3G15040, EDA31, AT5G64780, CAO, AT4G39838, AT5G18850, AT1G29640, AT3G54130, AT3G06000, AT1G05510, AT3G54000, AT2G33850, AT2G42370, AT5G19860, AT2G44940, AT2G29300, AT5G27850, AT1G16270, MYB83, AT4G34930, UNE12,
AT1G49110, AT3G04150, DJ1A, SRS, GSTU25, SCRL13, CCD8, AT5G18920, AT4G01700, AT1G27050, AT2G16405, AT3G56580, AT3G09510, AT1G35350, AKR4C8, AT4G02230, AT1G16950, AT3G16930, AT3G25490, IQD3, AT4G33610, AT5G37320, AT5G39390, AT5G35160, AT3G20220,
CAP1, AT3G02590, FIM1, AT5G62900, BAT1, ATUBC2-1, AT5G39940, AT3G58220, AT5G01890, CRK40, AT4G30050, TET13, AT3G50620, AT1G08790, AT4G08910, IQD26, AT3G25960, ABO6, AT2G38500, AT3G16600, AT1G55680, AT2G25052, AT2G36854, AT2G36860, AT4G28790,
AT3G47660, AT1G01400, AT5G39380, AT1G66130, ROPGEF3, AT1G70550, ftsh10, AT5G39450, AtIPCS3, AT2G34380, PLL5, AT3G21781, BIP3, AT3G45330, AT1G71290, AT4G38050, STP6, CRL, RLP36, AT5G49350, AT2G47880, IRX14, AT2G03250, PAP1, AT3G27770,
AT5G67640, EMF1, AIG1, AT3G58877, AT4G13620, emb2170, AT1G71940, AT4G05265, AT2G18900, PIMT2, AT2G41780, AT5G60530, AT1G61360, ASD2, AT4G10596, GSTF7, AT5G05020, AT4G11570, AGL52, AT2G22270, AT5G26080, AT3G06890, CYP705A2, AT5G11990, AT3G04200,
AT1G75170, AT1G80230, AT2G12646, AT2G05790, AT1G23520, AT3G27640, AT5G15570, TAPX, AT2G35900, AT3G25200, PI4K GAMMA 1, TIM50, AT2G16018, CRK12, C2, AT2G35420, AT2G25330, AT3G27230, AT1G80150, HSFB4, AT4G20860, AT1G22290, AT2G17710, RK3, AT1G59865,
CIPK21, AT1G13480, AT1G63570, AT5G20885, AT5G67140, AT1G29020, PDV2, AT1G28700, PIRL3, GSNAP, ARO1, AT5G20610, AT5G46530, AT1G58120, LAC17, OTP86, SIP4, AT2G25050, BBX10, AT4G17560, MGP4, AT3G11510, LHCB3, AT1G76630, AT5G35640,
CKL6, AT5G48740, CFM3A, AT3G04550, AT3G50190, AT5G14730, AT1G22570, AT3G20200, RLP55, AT1G65140, emb2444, GulLO6, AT5G10620, PROPEP5, AT3G62590, ACX2, AT4G36580, AT5G20260, AT5G49640, cPT9, AT1G26970, AT4G37175, AT1G08340, AT3G43750, AT3G53490,
AT1G72800, AT1G33925, AT5G43460, AT1G28280, PAB1, AT3G47010, AT1G34490, AT1G12960, AT3G15534, PQL3, BLH3, BZIP49, OPT5, AT5G56690, DGAT3, AT5G41780, AT2G28810, AT5G47590, AT1G49900, AT1G01170, AT3G44006, AT3G05905, AT2G16530, AT2G31390, NAC077,
AT4G28650, AT5G37540, AT1G29465, AT3G24840, AT1G30440, CDC25, CCH, ORC1B, GGPS2, AT3G19790, AT1G74545, CSLB02, AT5G53635, AT5G04160, FUM2, AT4G36610, AT4G12065, AT1G19310, HOL2, VPS34, AT5G48190, AT1G27470, MAN1, AT1G16260, TRM30,
AT1G33530, PRMT10, TASIR-ARF, AGL33, AT2G29790, AT5G49780, VSR7, ABCA3, AT5G25550, AT4G21240, AT5G44960, AT3G59240, PUM19, 5PTase12, HEMA2, AT2G19410, RHL41, AT3G57790, AT5G33370, HMT-1, RBCS1B, AT3G15055, AT5G16360, EMB3006, AT5G57270,
AT3G16880, MEF22, AT3G48020, IDH-V, AT4G35985, TUA2, AT5G38386, TPR13, NAC083, ARO4, AT1G04990, AT3G03847, TPPG, AT5G02000, AT3G60110, RALFL24, AT5G05945, CID12, MKK8, SVL4, ROPGAP3, AT3G23390, AT3G01060, AT1G07120, AT4G33170,
AT5G57970, AT4G05260, AT4G33985, AT5G09850, AGL86, CDC20.5, AT1G56380, MIR399c, AT1G75550, AT5G38390, AT1G68500, AT3G07570, AT2G18721, RTFL9, EMB3123, Nek7, NAC053, AT1G61095, AT1G73340, FKBP13, CSLB03, ATTPPA, AT3G12540, RBL4, AT2G17740,
AT1G16560, MPK3, AT5G65030, AT2G38350, IQD10, CNGC15, AT5G38250, AT1G72500, PPa5, AT2G26470, AT1G69680, AT5G64010, GSL09, PHE1, AT5G58980, AT3G10986, MC9, AT4G33040, cpHsc70-2, PLT2, AT2G44730, AT5G48385, AT3G45210, AT5G10695, AT1G79480,
AT5G25170, AT1G05270, MOL1, UMAMIT28, AT3G01316, AT3G48450, RLP30, AGL97, AT4G08730, AT5G18910, AT3G23370, EDA5, AT1G58245, AT3G48240, BOR5, AT5G52780, AT3G23460, CLE12, CA2, hemf2, AT1G21480, AT2G14500, emb2394, TBL3, CID7,
AT5G54370, AT2G19750, AT1G65110, GLP10, AT3G26910, AT3G46870, AT5G09280, AT1G34580, KPL, AT5G51260, ICK1, UGT76D1, AT4G31070, AT5G04000, AT1G23050, CYP71B13, AT5G01070, AT1G75060, AT2G23834, MIR393b, HA8, AT4G09130, AT3G26580, AT3G06220, AT1G17620,
AT2G43740, AT1G74610, AT5G43450, MAP65-8, AT2G24170, AT1G24580, MYB46, AT1G48970, AT3G09960, MIOX2, AT1G03670, CPK31, DBP1, EMB2217, RID2, AT4G30330, AT2G48075, AT5G55950, AT3G44760, AT2G15300, AT4G24070, ADF4, PRA8, APX6, CRF12,
RLP7, AT3G08520, AT4G17713, AT1G34520, AT1G57720, AT3G58250, AT3G63290, AT1G52220, AT1G16860, AT4G14615, AT5G11820, AT1G47280, AT2G44930, FLS5, AT2G33300, GAUT14, AT5G09770, AT1G52430, IDA, AT3G27390, AT4G19820, RLP20, AT3G60560, CRK13, BGAL12,
AT1G14970, AT5G11830, CYP86C2, MEE48, AT5G51110, AT2G20780, DOX1, A/N-InvD, TSO1, AT5G65120, AT3G14855, AT5G48500, CYP96A2, TCH4, RAC2, BUB3.1, PE11, AT1G76770, AT3G59840, AT3G06330, AT1G78990, UGE3, AT1G62840, AT3G28510, AT3G54520,
AT2G27505, AT5G59060, CRK36, AT4G12190, SPPL5, AT2G10340, AT2G37540, AT5G37050, AT2G29860, AT5G41550, AT2G23400, AGO3, TRM3, AT5G59050, AT5G41750, MLP168, BAG2, MEF18, PWD, AT3G59200, BHLH101, IQD30, LIS, AT5G26731, AT3G57950,
VAMP724, AT1G21395, SERAT2;1, ASL1, SUVR2, AT5G52270, BRH1, PRMT6, BGLU31, AT5G51840, GFAT, BON2, AT2G22660, AT3G48275, AT3G17530, AT5G60330, AGL83, AT3G18450, AT1G64010, AT3G19615, AT4G11590, AT5G55840, AT4G05494, AT1G28000, AT2G44390,
CPSF100, AT1G77790, AT4G32924, AT2G17723, MEE66, SPK1, AT4G22592, AGL101, GLX2-4, AT3G05937, AT3G48510, AT3G50290, AT1G32910, AT1G31935, AT3G05320, TGG2, AT4G20430, RPN12b, TUB4, SUC9, AT2G22580, MS2, AT4G33560, SNL1, GRP19,
GLR3.4, FLA17, AT1G72620, PTAC16, AT2G37750, AT1G62170, APG5, ROPGEF7, GUT15, AT5G07135, AT4G19360, AT5G62150, PIR121, CP12-2, AT4G12380, AT1G80245, FBA8, GLE1, AT3G43940, AT2G28270, AT5G14560, AT5G58000, AT1G50470, AT5G38490, AT3G21755,
AT2G21980, AHL1, AT1G77122, DAN1, ACS8, CRD1, DG1, AT3G05327, AT1G63010, AT1G11100, AIRP2, DAR2, AT1G53366, AT5G45020, AT1G26650, DUR, VPS9B, UXS5, CKB3, AT5G09430, AT4G25845, AT3G25120, RTM2, AT4G10820, PER64,
AT2G18193, AT4G39290, AT3G47020, BIGYIN, UGT74B1, AT1G21080, AT3G05935, TOC33, AT2G15325, AT3G51670, TUB6, UPS1, FY, MCM5, AT2G37150, RGTA2, ABCC7, AT4G33900, AT5G64110, SAUR20, AT3G63003, AT1G53180, XIF, AT4G33150, AT4G38350,
PLIM2b, AT5G44950, NRPD2B, AT1G62760, AT3G57420, AT4G27435, MTM1, AT4G32440, AT5G18970, SAL2, AT3G11560, AT1G64625, AT3G12860, GH9A1, AT1G53370, ELF5A-3, AT1G43630, AT1G28860, AAC3, AT2G38150, AT3G20850, AT3G55920, AT3G16210, AT1G31550, NIMIN1,
RIC3, AT4G24430, ABCA6, AT5G59070, AT4G31170, AT3G58420, AO1, AOX1B, AT1G75290, SHH1, EXPA12, AT2G46995, AT5G62970, AT1G61450, MAPKKK5, AT3G48400, PUP6, AT1G77770, AT3G53320, CCL, AT4G09630, AT3G01513, ARV1, VOZ2, AT5G12300,
AT1G59860, AT1G50680, AT5G58990, AT5G56890, AT4G25770, AT5G22850, RCD1, AT3G44840, CLE10, CSLB01, AT2G31700, IRX1, SRP2, AT5G38000, AT1G06148, TET14, AT5G02970, AT1G62820, AT2G45750, AT1G50890, OFP3, GLP4, ABCC10, DREB2C, SRC2,
AT5G22190, AT4G19400, AT5G59055, RPD1, KEU, CYCA3;3, IPT2, AT5G14602, AT1G66420, HSFA3, AT1G60640, AT2G43250, AT5G64450, HB2, GLN1;4, AT3G55890, LEA7, PUB25, AT4G22370, AT1G35420, AT3G45670, BUB3.2, AT1G01100, AT3G21000, AT4G17990,
AT1G25480, CYP81D5, AT3G02650, FUT11, CYP710A3, AT3G27090, AT5G08250, AT5G57640, AT3G26880, BME3, AT1G73655, AT2G43340, AT2G29520, EXO70H1, AT1G26720, AT1G11110, CYP88A3, GH9B15, AT4G34220, AT4G34320, AT5G60080, AT1G20120, AT1G70650, AT4G15810, AT3G03626,
AT3G52830, AT3G49190, IRX6, IQD13, PAP22, PEX11D, A7, AT1G70640, AT5G23170, AT3G05350, AT1G19620, DREB19, CYP71B38, AT3G03620, AT3G27210, AT3G59110, AT2G01023, AT5G25320, AT4G18090, AT2G44090, CEL5, AT5G39480, AT5G44990, AT5G66070, AGL89,
AT1G23570, AT5G06010, AGC1.5, GATA23, AT1G28880, AT1G80940, DRH1, AT5G46640, AT3G19240, AT5G18160, ENODL14, HB30, OFP4, AT1G78940, AT3G58020, AT2G41415, AT5G25050, AT4G15040, AT2G39870, AT1G50100, AT4G23510, AT5G57960, AT3G05450, AT5G57080, CARA,
AT2G29040, AT3G04545, AT1G03660, AT3G54410, AT3G46890, CPK29, CESA4, MBD4, AT2G18270, AT3G59460, GLR2.4, AT1G49560, AT5G37200, LCR76, AT3G46800, AT1G72645, DFB, ATL43, AT5G60520, CHX21, LCB1, MPK1, AT3G19620, KCS19, AT5G48730,
AT2G19090, AT2G40450, AT4G36560, AT1G15860, SK21, AT4G13263, AT3G61930, AT3G22030, AT4G00780, TRFL1, AT4G36470, SCE1, AT3G28190, AT4G24420, AT4G34170, LCR38, AT1G68470, PGM3, AT4G17260, AT3G56160, AT3G45510, AT1G48870, AT3G26490, AT2G36570, AT1G20520,
UGD2, AT3G49305, AT4G26582, AT1G62520, AT1G32760, AT1G67000, MIR416, AT4G32790, ZF2, FUS12, AT1G12850, AT2G24380, AT4G36130, AT4G31660, AT1G75200, AT1G65170, AT1G58122, ANAC087, IAA31, AT3G57460, CAT9, AT4G39530, AT1G55930, AT5G65290, AT2G04850,
AT3G28610, AT3G48840, AT3G03140, AT4G19570, AT4G35510, AT1G08040, AT3G13230, ATL1F, BGLU46, ANX2, MIR156h, AT5G52420, NAC2, SYTD, AT1G43600, AT1G79640, AT5G26250, AT2G18720, AT4G05240, ACX5, AT5G67040, ERF8, ABCB3, ALDH3H1, AT3G51265,
AL7, COBL10, RRA3, AT3G63050, AT3G51580, AT1G16905, AT1G29210, AT1G64120, AT1G57565, AT1G65780, AT2G31990, DAA1, ACP4, THH1, AT5G03810, AT4G03175, PAL1, AT1G30910, MIR777, NOL, TAF14, VAP27-1, MGD1, AT1G30050, ANNAT4,
AT4G22758, PYL2, AT5G37140, AT3G46720, RPS14, CNGC16, VEL1, CRF8, DWA2, AT1G65150, AT3G23880, ILR2, AT4G00030, ASML2, AT5G01120, HO4, CPK14, AT3G44755, RECA3, AT5G05985, KINESIN-13A, NF-YB8, ROC4, AT3G20280, RLP23,
AT1G10810, EBS3, AT2G38580, LHCB4.3, AT3G57800, AT3G61790, PERK14, AT1G28610, ARF1, GER1, AT2G15130, AT5G39430, OEP6, MEE27, AT1G61610, AT4G03630, AT4G14225, AT4G37510, ARP2, AT4G35030, AT3G11285, 2-Cys Prx B, NYC1, PTR5, SS3,
DHAR2, XCP2, AT5G07090, CYP96A8, AT1G51900, AT4G27900, AT2G02370, AT4G09100, SBTI1.1, AT3G63006, AT1G76250, ATPMEPCRD, AT2G27730, AT4G30872, ARI12, AT5G53700, AT4G22754, AT2G03010, AT3G46260, AT4G16530, AT3G44955, AT2G03380, AT3G21650, AT3G21130, ABCB17,
MEE23, AT5G42050, PIRL6, AT2G37840, NAKR3, AT5G56560, AT2G19320, AT3G25130, AT1G32470, AT2G34890, AT3G47180, AT3G54290, AT3G52320, AT4G00600, VAB2, AT1G03230, MAP65-2, NSP5, LCR32, CYP71B9, AT1G10090, LAS, AT2G01175, AT5G54365, AT1G33475,
AT5G42010, E13L3, RIC5, AT3G16680, AT3G59455, CEN2, AT3G45638, CRF6, AT2G46170, AT2G44400, AT1G03990, AT4G29630, AT4G31620, AT3G03130, FHY1, CRK11, KRP6, EC1.2, AT1G80250, RR16, AT2G43230, AT4G37710, AT3G62097, LCR55, RR20,
MAP2B, ckl12, PERK9, AT1G53930, AT3G45040, AT3G27630, AT1G07500, HCEF1, AT5G24940, AT1G69485, AT1G64800, TIM17-1, CYP71A25, AT1G53815, ALS3, AT1G45688, MIR167c, IDH1, AT5G14890, AT1G24420, AT4G26880, AT1G33500, AT3G55190, NTL, AT3G10440,
AT1G67856, CIPK17, AT3G47400, REM22, AT3G44765, AT2G38100, AT5G37160, AT2G15880, AT1G75800, AT2G05786, AT1G70420, ROPGEF5, AT5G35730, CPK26, AT2G20080, AT3G20490, AT3G10430, AT1G74830, CBF2, AT5G67220, AT3G60070, SQS2, AT2G20921, AT2G01920, AT5G44400,
AT5G04170, AT4G37860, AT2G42190, AT1G64130, DIR6, AT5G64500, UGT76C1, AT4G01230, LRX1, AT3G08670, MIR822, AT3G06460, AT2G37670, APX3, ABAP1, BCS1, ATLIG4, AT2G40270, AT4G36120, AT3G16510, PRX52, AT4G22160, ASN3, AT1G36070, C/VIF1,
AT5G66050, MAP1B, CLE1, PLA2-GAMMA, AT1G78520, AT3G23175, AT3G54040, AT2G02900, MYB26, AT3G29431, PDLP8, LCR2, DOF4.7, ECT8, AT1G69523, AT2G29930, AT3G25590, AT3G16610, CIPK19, AGP12, ATL63, AT5G63020, AT4G16355, AT1G11240, MLP-300B,
AT3G22690, AT2G34530, AT1G56060, AT4G30310, AT1G60505, AT3G61035, AT4G25070, AT1G63530, AT2G37660, AT1G74800, AT5G62780, AT2G43890, AT2G34820, AT5G40140, GPAT5, AT2G32600, AT5G58720, AT5G26114, AT5G26130, AT5G48710, DGK3, AT3G56350, PAP6, AT2G27410, AT1G50000,
AT2G21640, BPS3, CLL1, AT1G27850, MYB120, AT5G14990, AT3G56050, AT3G51250, SKS1, AT3G60080, AT3G06090, AT3G14170, CID4, AT1G28260, CB5-C, RUS2, AT5G07610, AT1G22700, AT1G20920, UNE14, PHT1;5, AT5G48205, PTEN1, RPC14, SNC1,
AT1G03960, AT1G13930, AT4G39670, AT1G76600, KLCR3, AT1G59850, AT1G01390, AT1G22651, DBR1, AT1G67020, SCRL27, SCRL23, AT4G38560, AT1G49730, AT1G66810, AT4G11560, BAP2, AT3G57020, AT1G66940, AT5G17350, APX5, AT4G11910, AT3G45390, AT5G18755, AT1G15760,
AT3G24216, AT3G22720, TPX2, AT3G60410, SARA1A, ADS4, AT5G16420, CRK31, AT1G29200, AT4G40000, AT5G25330, AT1G23710, AT1G80620, ATOEP16-4, AT5G26100, AT5G49900, AT4G30650, AT3G24710, AT5G25340, AT1G10800, AT1G78280, AT1G52315, AT2G34030, CBSX3, AT3G57930,
SEC, AT5G13340, EIR1, RALFL19, FRA1, ESP, FRD3

Regulon: VND1 binding targets
Family: NAC
Product: vascular related NAC-domain protein 1
GEO sample: GSM1925601
